medulloblastoma
Rattus norvegicus, Alliance of Genome Resources disease annotations

An infratentorial cancer that is located in the lower part of the brain and is a type of primitive neuroectodermal tumor.

Identifier: DOID:0050902
Synonyms: brain medulloblastoma; circumscribed arachnoidal cerebellar sarcoma; CNS PNET; CPNET; desmoplastic medulloblastoma; desmoplastic medulloblastomas
Parent terms: is a infratentorial cancer; is a Primitive Neuroectodermal Tumors
Child terms with annotated genes: childhood medulloblastoma (3)
Evidence codes: IEA electronic annotation; IGI genetic interaction

Associated genes (21):
- Gpr161 (G protein-coupled receptor 161): implicated via orthology, IEA based on GPR161 (Hsa)
- Ptch1 (patched 1): implicated via orthology, IEA based on Ptch1 (Mmu)
- Brca2 (BRCA2, DNA repair associated): implicated via orthology, IEA based on BRCA2 (Hsa)
- Tsc2 (TSC complex subunit 2): implicated via orthology, IEA based on TSC2 (Hsa)
- Tp53 (tumor protein p53): marker via orthology, IEA based on TP53 (Hsa)
- Cdk6 (cyclin-dependent kinase 6): marker via orthology, IEA based on CDK6 (Hsa)
- Apc (APC regulator of WNT signaling pathway): implicated via orthology, IEA based on APC (Hsa)
- Mycs (myc-like oncogene, s-myc protein): implicated via orthology, IEA based on MYCN (Hsa)
- Sufu (SUFU negative regulator of hedgehog signaling): implicated via orthology, IEA based on SUFU (Hsa) | implicated, IGI PMID:27234928
- Mycn (MYCN proto-oncogene, bHLH transcription factor): implicated via orthology, IEA based on MYCN (Hsa)
- Ifng (interferon gamma): implicated via orthology, IEA based on Ifng (Mmu)
- Kdm4c (lysine demethylase 4C): marker via orthology, IEA based on KDM4C (Hsa)
- Gstm2 (glutathione S-transferase mu 2): implicated via orthology, IEA based on GSTM1 (Hsa)
- Ptch2 (patched 2): implicated via orthology, IEA based on PTCH2 (Hsa)
- Kdm4b (lysine demethylase 4B): marker via orthology, IEA based on KDM4B (Hsa)
- Gstm1 (glutathione S-transferase mu 1): implicated via orthology, IEA based on GSTM1 (Hsa)
- Pdgfra (platelet derived growth factor receptor alpha): marker via orthology, IEA based on PDGFRA (Hsa)
- Smo (smoothened, frizzled class receptor): implicated via orthology, IEA based on Smo (Mmu)
- Ctnnb1 (catenin beta 1): implicated via orthology, IEA based on CTNNB1 (Hsa)
- Gstt1 (glutathione S-transferase theta 1): implicated via orthology, IEA based on GSTT1 (Hsa)
- Elp1 (elongator acetyltransferase complex subunit 1): implicated via orthology, IEA based on ELP1 (Hsa)

Further genes annotated to more specific terms (3):
Ddx3x Ddx3y Ddx3
